Organism: Candida tropicalis MYA-3404
Source: Gene Ontology annotations
Aspect: molecular function
Evidence codes: IEA electronic annotation

Genes annotated directly (1):
- CTRG_06099 (glycoside hydrolase family 13 protein): enables, IEA

GO term: alpha-1,4-glucosidase activity
Catalysis of the hydrolysis of terminal, non-reducing alpha-(1->4)-linked alpha-D-glucose residues with release of alpha-D-glucose.
Identifier: GO:0004558
Parent terms: is a alpha-glucosidase activity
